Organism: Xenopus tropicalis
Source: Gene Ontology annotations
Aspect: biological process
Evidence codes: IBA biological aspect of ancestor; IEA electronic annotation

Genes annotated directly (2):
- gfus (GDP-L-fucose synthase): acts upstream of or within, IEA
- gmds (GDP-mannose 4,6-dehydratase): acts upstream of or within, IEA | involved in, IBA

GO term: 'de novo' GDP-L-fucose biosynthetic process
The chemical reactions and pathways resulting in the formation of GDP-L-fucose from GDP-D-mannose via GDP-4-dehydro-6-deoxy-D-mannose, requiring the functions of GDP-mannose 4,6-dehydratase (EC:4.2.1.47) and GDP-L-fucose synthase (EC:1.1.1.271).
Identifier: GO:0042351
Synonyms: 'de novo' GDP-L-fucose anabolism; 'de novo' GDP-L-fucose biosynthesis; 'de novo' GDP-L-fucose formation; 'de novo' GDP-L-fucose synthesis; GDP-L-fucose biosynthesis, de novo pathway; GDP-L-fucose biosynthetic process, de novo pathway
Parent terms: is a GDP-mannose metabolic process; is a GDP-L-fucose biosynthetic process
